# Cone dystrophy with supernormal rod response

Organism: Homo sapiens
Source: Orphanet rare diseases and associated genes

Cone dystrophy with supernormal rod response (CDSRR) is an inherited retinopathy, with an onset in the first or second decade of life, characterized by poor visual acuity (due to central scotoma), photophobia, severe dyschromatopsia, and occasionally, nystagmus. Night blindness usually develops later in the course of the disease, but it can also be apparent from childhood. A hallmark of CDSRR is the decreased and delayed dark-adapted response to dim flashes in electroretinographic recordings, which contrasts with the supernormal b-wave response at the highest levels of stimulation.

Associated genes (1):
- KCNV2 (potassium voltage-gated channel modifier subfamily V member 2): disease-causing germline mutation(s), PMID:16909397 PMID:18235024 PMID:18400204

Identifier: ORPHA:209932
Parent terms: is a Rare genetic isolated progressive generalized retinal disorder; is a Rare isolated progressive generalized retinal disorder
